# hyaline fibromatosis syndrome

Organism: Homo sapiens
Source: Alliance of Genome Resources disease annotations
Evidence codes: IAGP association of genotype and phenotype

A connective tissue disease characterized by abnormal growth of hyalinized fibrous tissue especially around the subcutaneous regions on the scalp, ears, neck, face, hands, and feet, gingival hypertrophy, joint contractures, and osteolytic bone lesions that has material basis in homozygous or compound heterozygous mutation in the ANTXR2 gene on chromosome 4q21.21.

Associated genes (1):
- ANTXR2 (ANTXR cell adhesion molecule 2): implicated, IAGP

Identifier: DOID:0111669
Synonyms: ANTXR2-RELATED CONDITION; Fibromatosis Hyalinica Multiplex Juvenilis; Fibromatosis Juvenile Hyaline; HFS; hyaline fibromatosis syndromes; infantile systemic hyalinoses
Parent terms: is a autosomal recessive disease; is a connective tissue disease; is a Genetic Skin Diseases
